# ZNF33B (zinc finger protein 33B)

Organism: Homo sapiens
Source: ChEA3 tissue library, upper GI
Content: genes co-expressed with the factor in samples of this tissue

Co-expressed genes (300):
SLC9C2, UGT8, RPL7AP10, GCNT2, RRN3, RP11-109L13.1, SLC25A31, AC104076.2, RP11-569A2.2, GPER1, PDIA5, OR7E101P, RP11-346D6.4, RP11-474G23.1, AC133965.1, RP11-235E17.2, RPL21P2, VASH1, HNRNPH2, SFTPD, PAFAH1B2, ZDHHC23, SLC44A3, RPS6P16, PPFIBP2,
OR8B5P, PI4K2B, WDFY1, RPSAP26, CHML, SERPINA4, NRIP1, SLAIN2, AGPAT5, PRR22, CTC-512J14.5, IFT27, RP3-342P20.2, CA8, KRTCAP3, ZBTB21, ZNF764, UBR1, GNRH1, NAGPA, PGP, CTD-2036J7.1, CCNG1, ZNF454, RP11-771F20.1,
PHC1, RPS3AP34, UGT2A3, PGPEP1L, RP11-814E24.3, RP11-38C17.1, ZNF275, CLIC6, RPL12P13, SCO1, RP11-364L4.1, NANOGNB, GPC5, ALAD, CREB3L3, RIPOR1, CORO2A, CHST13, TLL1, SOAT1, KIAA0753, TBC1D4, CYP2C19, ZC3HC1, RPSAP61,
DHX40, RP11-524O24.2, PRPF3, RP11-163E9.1, RELN, RPSAP15, HS2ST1, ZKSCAN1, SF3B1, CD46, FAR1, RP11-118B18.3, ENDOD1, CLCN5, GLRA1, VSIG1, GATA4, GALNT3, VILL, SIK2, C1GALT1, LDHAP5, PFN1P6, SYNJ1, AKAP14,
G6PC2, PPP1R13B, RHOU, SMAD2, RPS12P27, NAXD, YEATS2, TTC4, SLC12A2, PCP4, RAB33A, ERBB3, DOP1A, SLC27A5, CLDN18, ARHGEF7, GTF2I, EXPH5, CTTNBP2, ARPIN, TSGA13, C11orf87, DOCK10, HLTF, IRGM,
LRRC31, RP11-574M7.1, AMZ1, CYCSP4, CYP39A1, SLC18A2, CSGALNACT1, AGMO, COQ8A, SULT4A1, SRSF10P1, RAB11A, ZCWPW1, EIF4A2P2, ICA1, VKORC1L1, ZNF33A, PIGS, RGS17, DDX54, RP5-988G15.1, GCNT1P1, HMGCS2, PPM1H, PTP4A2P2,
DGCR2, VN1R85P, KCNK10, CROCCP5, AP000797.1, G2E3, RP11-235E17.5, MECOM, TOP2B, SNX14, CTB-33G10.1, RP11-298A10.1, AFM, GPHRA, RP1, ZNF549, PFN1P8, SPDYE16, NBR1, RPSAP19, APAF1, TC2N, LIN7C, CFAP126, TADA3,
TELO2, ZNF318, TPM3P9, ARMC3, RP13-488H8.1, DHRS13, VSIG2, NBEA, FREM2, HSPB1P2, RFLNA, ZDHHC11B, RASSF7, SLC8A3, LRRC72, CNBD2, SYNPR, NBDY, PSG1, SEMA3C, UBTD2, CDC42EP1, CPD, ANK2, NHSL3,
AOC2, EPB41L4B, ARL14, ZNF648, C8orf74, SQLE, ACTG1P21, FZD3, CCSER1, ETNK1, RP11-544M22.13, ETV4, BCL2L15, ECPAS, AGR3, C16orf89, SHQ1, RETREG1, JADE3, FAM182B, HNF1B, ELOVL7, FUT9, TRMT61B, CSNK2A1,
TMEM116, JPH3, RP11-26H16.1, HTR5BP, TM9SF1, JARID2, LPGAT1, TNRC18P2, CLINT1, ATXN7L3, SLC4A4, FRAS1, CGN, BMP3, INO80B-WBP1, CPSF6, BEND4, LRRC56, AC254944.1, HPN, POTEH, TARBP1, LKAAEAR1, ERG28, PCDHA9,
AL022397.1, ZNF561, LIPH, STAMBP, ALDH6A1, PAFAH1B1, TJP3, PDE7A, GOLGA8B, ELOVL4, CMTR1, RPL23AP49, IFT20, SLC12A3, ZNF883, CARNS1, GATA6, BRPF3, CFAP95, ELF3, GDPD5, CCDC78, CFAP100, TAS2R20, SCFD1,
ATF7IP, SMARCD1, FOXP4, RP11-478C6.2, ZDHHC21, CFAP47, ADNP2, SLC39A5, MADD, TMEM92, RPL12P12, ATP1B1, LRRFIP1P1, ICAM4, RAB3D, GAD2, SLC25A36, TMEM63A, HSD17B4, ATP8B1, MED25, SLC9B2, TCP10L2, RPL19P21, AOC1
